GO term: 4-hydroxy-3-all-trans-polyprenylbenzoate oxygenase activity
Species: Xenopus tropicalis
Database: Gene Ontology annotations
Description: Catalysis of the reaction: 4-hydroxy-3-all-trans-polyprenylbenzoate + 2 H+ + O2 + 2 reduced [2Fe-2S]-[ferredoxin] = 3,4-dihydroxy-5-all-trans-polyprenylbenzoate + H2O + 2 oxidized [2Fe-2S]-[ferredoxin].
Identifier: GO:0106364
Parent terms: is a oxidoreductase activity, acting on paired donors, with incorporation or reduction of molecular oxygen, reduced iron-sulfur protein as one donor, and incorporation of one atom of oxygen
Aspect: molecular function
Evidence codes: IEA electronic annotation; ISS sequence or structural similarity

Genes annotated directly (1):
- coq6 (coenzyme Q6 monooxygenase): enables, IEA; ISS
